Organism: Mus musculus
Source: Gene Ontology annotations
Aspect: biological process
Evidence codes: IBA biological aspect of ancestor; IDA direct assay; IEA electronic annotation; IMP mutant phenotype; ISO sequence orthology; ISS sequence or structural similarity

Genes annotated directly (16):
- Abcd1 (ATP-binding cassette, sub-family D member 1): involved in, IBA; IEA; ISO
- Abcd2 (ATP-binding cassette, sub-family D member 2): involved in, IBA
- Abcd3 (ATP-binding cassette, sub-family D member 3): involved in, IBA; IEA; ISO
- Abcd4 (ATP-binding cassette, sub-family D member 4): involved in, IBA
- Pex11a (peroxisomal biogenesis factor 11 alpha): involved in, ISS; IEA; ISO
- Pex11b (peroxisomal biogenesis factor 11 beta): involved in, ISS; IEA; ISO
- Pex12 (peroxisomal biogenesis factor 12): involved in, IBA; ISO; IEA
- Pex14 (peroxisomal biogenesis factor 14): involved in, ISO; IEA
- Pex16 (peroxisomal biogenesis factor 16): involved in, IBA; IEA; ISO
- Pex2 (peroxisomal biogenesis factor 2): involved in, IMP PMID:9382874; IEA; IBA; ISO
- Pex5 (peroxisomal biogenesis factor 5): acts upstream of or within, IDA PMID:14586000; IMP (occurs in hepatocyte; occurs in liver) PMID:15732085; IMP (occurs in epithelial cell) PMID:9288097; IMP (occurs in hepatocyte; occurs in liver) PMID:9288097
- Pex6 (peroxisomal biogenesis factor 6): involved in, ISO; IEA
- Plaat1 (phospholipase A and acyltransferase 1): acts upstream of or within, IDA PMID:22134920
- Plaat3 (phospholipase A and acyltransferase 3): involved in, IMP PMID:22134920
- Sec16b (SEC16 homolog B, endoplasmic reticulum export factor): involved in, ISO
- Tmem135 (transmembrane protein 135): involved in, ISS; ISO; IEA

Genes annotated directly: involved in, IEA; ISO (5):
- Pex7 (peroxisomal biogenesis factor 7)
- Pex10 (peroxisomal biogenesis factor 10)
- Pex1 (peroxisomal biogenesis factor 1)
- Pex19 (peroxisomal biogenesis factor 19)
- Pex3 (peroxisomal biogenesis factor 3)

Further genes annotated to more specific terms (15):
Pex11g, Pex5l, Rab8b, Opa1, Acox1, Pex26, Fis1, Acot8, Pex13, Mff, Pex39, Trim37, Usp9x, Lonp2, Dnm1l

GO term: peroxisome organization
A process that is carried out at the cellular level which results in the assembly, arrangement of constituent parts, or disassembly of a peroxisome. A peroxisome is a small, membrane-bounded organelle that uses dioxygen (O2) to oxidize organic molecules.
Identifier: GO:0007031
Synonyms: peroxisome organisation
Parent terms: is a organelle organization
Child terms with annotated genes: peroxisome membrane biogenesis (4); peroxisome fission (11); ER-dependent peroxisome organization (2); protein localization to peroxisome (19)
